Gene list: trace
Species: Homo sapiens
Database: Harmonizome dataset GeneRIF Biological Term Annotations
Set type: biological term
Association: gene-biological term associations from literature-supported statements describing functions of genes
Measurement: association by literature curation

Genes (20):
ADPRH, APAF1, CCL23, CD207, CXCL8, CYP1A1, CYP21A2, GPX1, GSTM1, HTT, IDO1, LMNA, MAOA, MAOB, MT2A, PRNP, SELENOH, TAAR1, TAAR5, TAAR6
